Disease: Congenital Erythroderma with Palmoplantar Keratoderma, Hypotrichosis, and Hyper-IgE
Species: Rattus norvegicus
Database: Rat Genome Database disease ontology annotations
Identifier: DOID:9007380
Synonyms: EPKHE; ERYTHRODERMA, CONGENITAL, WITH PALMOPLANTAR KERATODERMA, HYPOTRICHOSIS, RECURRENT INFECTIONS, AND MULTIPLE FOOD ALLERGIES; SAM SYNDROME; SEVERE DERMATITIS, MULTIPLE ALLERGIES, AND METABOLIC WASTING SYNDROME; SEVERE DERMATITIS-MULTIPLE ALLERGIES-METABOLIC WASTING SYNDROME
Parent terms: is a palmoplantar keratosis; is a hypotrichosis; is a primary immunodeficiency disease; is a Exfoliative Dermatitis; is a Genetic Skin Diseases; is a Multiple Abnormalities
Evidence codes: ISO sequence orthology

Genes annotated directly (2):
- Dsg1 (desmoglein 1): ISO from OMIM; ISO from ClinVar PMID:19018793
- Dsp (desmoplakin): ISO from ClinVar PMID:25741868
